# Dyskeratosis congenita X-linked

Organism: Homo sapiens
Source: Enrichr library Rare Diseases GeneRIF ARCHS4 Predictions
Set type: genes associated with a disease
Resource: https://www.ncbi.nlm.nih.gov/gene/about-generif

Genes (200):
ADRM1, AHCY, AHSA1, AK2, ALYREF, APEX1, APRT, ARMC6, ATAD3A, ATIC, ATP5MC1, AURKAIP1, AURKB, BANF1, BTF3, C1QBP, CAD, CCDC86, CCNA2, CCNB1, CCT3, CCT4, CCT5, CCT6A, CCT7,
CDC123, CDC20, CDC25A, CDC45, CDC6, CDCA5, CDCA8, CENPN, CKS1B, COA4, CTPS1, DCTPP1, DDX21, DDX39A, DDX54, DTYMK, EBNA1BP2, EIF3B, EIF3I, EIF4EBP1, EIF5A, EIF6, ERH, FARSA, FBL,
FEN1, GART, GINS2, GMNN, GPATCH4, GRWD1, HNRNPAB, HNRNPC, HNRNPF, HNRNPM, HSD17B10, HSPD1, IFRD2, ILF2, IMPDH2, IPO4, KARS1, KIF2C, LDHB, LMNB2, LSM3, LSM4, LYAR, MAD2L1, MCM2,
MCM3, MCM4, MCM5, MCM7, MDH2, MIF, MRPL11, MRPL12, MRPL14, MRPL37, MRPL4, MRPL51, MRPS15, MRPS34, MRTO4, MTHFD1, MYBBP1A, MYBL2, NAA10, NCAPG2, NCAPH, NHP2, NIP7, NME1, NME2,
NOB1, NOC2L, NOLC1, NOP16, NOP2, NPM1, NPM3, NUDC, NUP62, PA2G4, PAICS, PARK7, PARP1, PCNA, PES1, PFAS, PHB1, PHB2, PLK1, POC1A, POLD1, POLD2, POLR2H, PPAN, PPIA,
PPM1G, PRDX1, PRELID1, PRMT1, PRMT5, PRPS1, PSMA4, PSMA5, PSMA7, PSMB1, PSMB2, PSMB6, PSMB7, PSMC3, PSMD8, PSMG1, PTBP1, PYCR1, RAN, RANBP1, RCC1, RCC2, RFC2, RFC3, RNASEH2A,
RPL27, RPL29, RPL8, RPS10, RPS5, RRP1B, RRP9, RRS1, RUVBL1, SERBP1, SHMT2, SKA3, SLIRP, SNRPA, SNRPB, SNRPC, SNRPD2, SNRPD3, SPAG5, SRM, SSBP1, SSRP1, STIP1, STOML2, STRA13,
TARS1, TCOF1, THOC3, TIMCC, TIMM13, TK1, TOMM22, TOMM40, TOMM5, TOMM6, TPX2, TRAP1, TRMT112, TSR1, TUBG1, TUFM, TYMS, UNG, UQCRH, WDR4, WDR43, WDR77, XRCC5, XRCC6, ZWINT
